Abnormality of skeletal muscle fiber size
Homo sapiens, DisGeNET, all sources

UMLS: C4023051
Class: Anatomical Abnormality

Score 0.1 to 0.3 (8):
CAV1 FOS LMNA PPARG AGPAT2 BSCL2 STAC3 CAVIN1
